BL8402 (RAB3GAP1)
Homo sapiens, Harmonizome dataset NURSA Protein Complexes

Set type: protein complex
Association: protein-protein complex associations by identification of protein in complex recovered using IP-MS
Measurement: protein complex by immuno-precipitation followed by mass spectrometry

Genes (86):
ABCD4, ACTG1, ACTG2, ANKRD28, ARL14EP, ATF7IP, CAD, CCAR1, CLCF1, CPD, DARS1, DCD, DHRS4L1, DSG1, DYDC2, EEF1A2, EEF1G, ELL, EPS15L1, EXOSC9, FADD, FAM217B, GIMAP8, GRHL2, HNRNPU,
HSP90AA1, HSP90AB1, HSPA1B, HSPA2, HSPA5, HSPA6, HSPA8, HSPB1, INPP4A, KIF20B, KNSTRN, MAP4, MARCO, MTREX, MYG1, NAALAD2, NPM1, NUCLEOLIN, OSMR, PCDHGB5, PCMTD1, PDE2A, PLRG1, PPP2R3B, PPP6R1,
PRMT3, RAB3GAP1, RAB3GAP2, RGS3, RPL10A, RPL7, RPLP0, RPS14, RPS18, RPS28, RPS3, RPS4X, RUVBL1, SETDB1, SMARCD1, SMARCE1, STAB2, SYNCRIP, TBR1, TLE3, TOP2A, TOP2B, TP53BP1, TRNAU1AP, TSLIG3C,
TUBA1C, TUBA3E, TUBB, TUBB2A, TUBB4B, TUBB6, UBQLN4, VIM, XPO7, ZMYND8, ZNF663P
